Relations of Homo sapiens FCER2 in curated interaction databases, through Pathway Commons

FCER2 interacts with ATF7 (IntAct/BioGRID) [PMID 25416956]; CD47 (HPRD) [PMID 10037797]; CR2 (BioGRID/HPRD) [PMID 7515913]; FYN (BIND/HPRD) [PMID 1387715, 1717997]; ITGAV (HPRD) [PMID 10037797]; ITGAX (HPRD) [PMID 7621072]; ITGB2 (HPRD) [PMID 7621072]; ITGB3 (HPRD) [PMID 10037797]; NOTCH2 (BioGRID) [PMID 35699595]; PARP14 (BioGRID) [PMID 21081493]; RNF144B (BioGRID) [PMID 35699595]; STAT6 (BioGRID) [PMID 21081493]; XRCC6 (BioGRID) [PMID 9466316].
FCER2 is in a complex with CD47 (CORUM) [PMID 10037797]; ITGAV (CORUM) [PMID 10037797]; ITGB3 (CORUM) [PMID 10037797].